Organism: Homo sapiens
Source: TFLink, small- and large-scale evidence

Targets (2589):
AAAS, AADAT, AAK1, AAR2, AARS2, AATF, ABCB7, ABCC1, ABCG1, ABHD12, ABHD16A, ABHD5, ABRACL, ABTB1, ACAA2, ACACA, ACAD11, ACADM, ACADS, ACBD6, ACER3, ACP2, ACRBP, ACSM3, ACSS2,
ACTB, ACTN1, ACTN3, ACTR2, ADA, ADAM28, ADAP2, ADARB2, ADAT2, ADCY4, ADD3, ADGRE3, ADISSP, ADK, ADNP, ADNP2, ADPRS, ADRB1, ADRM1, AEN, AFG1L, AGBL5, AGL, AGO2, AGO3,
AGPAT5, AGPS, AHCTF1, AHCY, AHI1, AIDA, AIF1, AK6, AKAP1, AKAP8L, AKNAD1, AKT1S1, AKT2, AKTIP, ALDH3B1, ALDH3B2, ALG12, ALG3, ALG5, ALG8, ALG9, ALKBH8, ALOX5AP, ALYREF, AMD1,
AMMECR1, AMN1, AMOTL1, AMPD2, AMZ2, ANAPC11, ANAPC13, ANKRD13A, ANKRD13C, ANKRD13C-DT, ANKRD17, ANKRD24, ANKRD28, ANKRD36B, ANKRD36C, ANKRD42, ANKRD49, ANKRD52, ANO10, ANPEP, ANTXR2, ANXA2R, ANXA4, AOAH, AP3B1,
AP3B2, AP3M1, AP3M2, AP3S2, AP4M1, AP4S1, AP5M1, APBB1IP, API5, APLP2, APMAP, APOBR, APOLD1, APPL2, APRT, APTX, ARAP1, ARAP2, ARB2A, ARF4, ARFGEF1, ARFRP1, ARHGAP25, ARHGAP27, ARHGAP32,
ARHGAP45, ARHGAP9, ARHGDIA, ARHGDIB, ARHGEF17, ARHGEF2, ARHGEF37, ARHGEF39, ARHGEF7, ARID1A, ARID1B, ARID3A, ARID4A, ARID5A, ARK2N, ARL11, ARL16, ARL5A, ARL6IP4, ARL6IP6, ARMC10, ARMC5, ARMC8, ARMH4, ARNT,
ARPC3, ARPP19, ARRB1, ARSA, ASB1, ASB2, ASB7, ASH2L, ASIC4, ASNS, ASPH, ASPSCR1, ASTE1, ASXL1, ATE1, ATF1, ATF4, ATF5, ATF7, ATF7-NPFF, ATF7IP, ATG2A, ATG4C, ATL1, ATL2,
ATM, ATOSB, ATP11A, ATP13A3, ATP13A4, ATP1A1, ATP1B1, ATP23, ATP2A1, ATP2B1, ATP2C1, ATP5F1E, ATP5MG, ATP5PB, ATP5PD, ATP5PF, ATP6V1H, ATP8A1, ATP9B, ATPSCKMT, ATXN2L, ATXN7L1, ATXN7L2, ATXN7L3B, AURKAIP1,
AXDND1, AZIN1, B2M, B3GALNT1, B3GALNT2, B3GALT6, B4GALT6, B4GAT1, BAALC, BAG3, BAK1, BATF, BAZ1B, BBLN, BBS5, BCAP29, BCAR3, BCDIN3D, BCL2, BCL6, BCL6B, BCLAF1, BCORL1, BECN1, BHLHE40,
BICD2, BICRAL, BIN1, BIN2, BIRC3, BKGD, BLOC1S2, BMAL1, BMF, BMI1, BMP1, BMP2K, BNIP1, BNIP2, BOLA1, BOLA3, BOP1, BORCS7, BORCS7-ASMT, BPI, BRD2, BROX, BRPF1, BRPF3, BST1,
BST2, BTBD1, BTBD2, BTF3, BTF3L4, BTK, BTRC, BUB1B, BUD13, BUD31, C10orf143, C11orf24, C11orf71, C12orf56, C12orf76, C14orf93, C18orf21, C18orf32, C19orf12, C19orf25, C1D, C1orf50, C1QBP, C21orf58, C2CD3,
C2orf42, C2orf76, C3orf38, C3orf80, C3orf86P, C4orf46, C8orf33, C9, CA11, CA13, CA8, CAAP1, CAB39, CALM1, CALM2, CALM3, CALR, CALY, CAMK1D, CAMSAP3, CAND1, CANX, CAP1, CAPN14, CAPS2,
CAPZA1, CAPZB, CARS2, CASC3, CASP1, CASP4, CASS4, CATSPERE, CBFA2T3, CBFB, CBLN3, CBX4, CBX8, CCAR2, CCDC15, CCDC159, CCDC171, CCDC18, CCDC194, CCDC25, CCDC47, CCDC57, CCDC7, CCDC83, CCDC88A,
CCDC88C, CCDC9, CCDC97, CCL4L1, CCM2, CCND1, CCND3, CCNE2, CCNG2, CCNI, CCNJ, CCNL2, CCNT1, CCNY, CCT5, CCZ1B, CD244, CD34, CD44, CD53, CDADC1, CDC25B, CDC42SE1, CDCA2, CDCA7L,
CDHR2, CDHR3, CDIP1, CDK11A, CDK11B, CDK19, CDK2AP1, CDK3, CDK5RAP1, CDK5RAP2, CDKL3, CDKN2AIP, CDKN2C, CDON, CDR2, CDV3, CDYL, CEBPA, CEBPG, CENPB, CENPC, CENPF, CENPI, CENPL, CENPN,
CENPU, CENPX, CEP152, CEP170, CEP250, CEP295, CEP44, CEP57, CEP63, CEP83, CEP95, CERS2, CES2, CFAP161, CFAP20, CFAP68, CFAP97, CFL2, CFLAR, CGGBP1, CHCHD5, CHCT1, CHD1L, CHD2, CHD9,
CHEK1, CHFR, CHIC2, CHKA, CHMP1B, CHMP3, CHMP7, CHPT1, CHRAC1, CHST11, CHSY1, CHTOP, CIAO2B, CIAPIN1, CIC, CIMIP5, CIRBP, CISD2, CIZ1, CKAP2, CLASP1, CLDND2, CLEC12A, CLEC2B, CLEC4A,
CLIC1, CLIP2, CLN3, CLN8, CLNS1A, CLPB, CLPTM1, CLSPN, CLTB, CLTC, CLU, CMC2, CMPK2, CNBD2, CNDP2, CNGA3, CNIH1, CNIH2, CNNM2, CNOT1, CNOT10, CNP, COA1, COA7, COG2,
COG4, COG5, COIL, COL1A1, COMMD1, COMMD2, COMMD5, COMMD6, COMT, COPA, COPS4, COPS7A, COPS7B, COPZ1, COQ5, COQ9, CORO6, COX16, COX17, COX6C, COX7A2, COX7A2L, COXFA4, CPA3, CPAP,
CPSF1, CPSF3, CPXM1, CREB3L4, CREBBP, CREG1, CRELD2, CREM, CRIPT, CRK, CRKL, CRLS1, CRYBG1, CSAD, CSF1R, CSGALNACT2, CSNK1A1, CSNK1D, CSNK1E, CSNK1G2, CSNK2A1, CSNK2B, CSRNP2, CST3, CST7,
CSTB, CTBP1, CTBP2, CTDP1, CTNNB1, CTNNBL1, CTPS1, CTR9, CTSA, CTSC, CTTNBP2, CUL7, CUX1, CWF19L2, CXCL8, CXCR3, CXXC1, CYB561D1, CYBRD1, CYC1, CYP2E1, CYP51A1, CYRIB, DAAM1, DAB2,
DALRD3, DAP, DARS2, DAXX, DBF4, DBI, DBNDD1, DBT, DCAF11, DCAF17, DCAF6, DCLRE1C, DCP1A, DCTN2, DCUN1D1, DCUN1D2, DCUN1D3, DCUN1D5, DDHD1, DDX1, DDX10, DDX17, DDX21, DDX39B, DDX3Y,
DDX42, DDX5, DDX50, DDX54, DDX56, DDX59, DDX6, DEAF1, DECR2, DEDD, DEDD2, DEK, DENND10, DENND3, DENND5A, DENND6A, DEPDC5, DEPTOR, DESI1, DGAT1, DGAT2, DGKA, DGKD, DGKQ, DGKZ,
DGUOK, DHFR, DHFR2, DHPS, DHRS1, DHX30, DHX35, DHX40, DHX57, DIAPH1, DIPK2A, DIS3L2, DISC1, DISP3, DIXDC1, DLG2, DLL1, DLST, DLX1, DLX2, DMAC2L, DMTF1, DMWD, DNAAF3, DNAAF9,
DNAH14, DNAJA2, DNAJB1, DNAJB12, DNAJB14, DNAJB4, DNAJC10, DNAJC13, DNAJC2, DNM3, DNMT3B, DOCK2, DOCK4, DOCK5, DOCK8, DOK1, DPF1, DPM1, DPY19L3, DPY19L4, DR1, DRC9, DRG2, DSCC1, DSN1,
DSTYK, DTWD2, DUS1L, DUS3L, DUS4L, DUSP2, DUSP4, DUSP5, DUSP6, DYM, DYNC1I2, DYNC2H1, DYNLT1, DYRK1A, E2F3, E2F4, EAF1, EBPL, ECD, ECE1, ECE2, ECHDC1, ECHS1, EDC4, EDEM1,
EDF1, EED, EEF1AKMT2, EEF1AKMT4, EEF1AKMT4-ECE2, EEF1D, EEF2, EFCAB7, EGFL7, EGLN2, EHD3, EIF2A, EIF2AK3, EIF2B4, EIF2D, EIF3E, EIF4A1, EIF4E, EIF4H, EIF5, ELF1, ELF2, ELK3, ELL3, ELMO1,
EMC1, EMC6, EME2, EMG1, EML2, EMSY, ENO1, ENOPH1, ENTREP3, EP300, EPC2, EPHX1, EPM2A, ERBIN, ERC1, ERCC1, ERCC5, ERG, ERH, ERI1, ERI2, ERP29, ERV3-1, ESAM, ETFDH,
ETHE1, ETS1, ETV3, ETV6, EWSR1, EXOC2, EXOC5, EXOC7, EXOSC3, EXOSC4, EXOSC8, EZH2, F2RL3, FADD, FADS1, FAH, FAM110A, FAM120B, FAM133B, FAM13A, FAM13B, FAM149B1, FAM171A1, FAM174C, FAM185A,
FAM193A, FAM43A, FAM47E, FAM53C, FAM76A, FAM76B, FAM86C1P, FAM91A1, FAR2, FASN, FASTKD4, FASTKD5, FBXL13, FBXL20, FBXL5, FBXO15, FBXO22, FBXO25, FBXO28, FBXO41, FBXO43, FBXO8, FCGRT, FDXACB1, FECH,
FER, FERMT1, FFAR3, FGD2, FHL3, FILIP1L, FIZ1, FKBP1A, FKBP3, FKRP, FLI1, FMC1, FMNL1, FNDC3B, FOS, FOXK2, FOXN3, FOXO3, FRA10AC1, FRAT1, FRAT2, FSCN1, FST, FTSJ3, FUCA2,
FXYD2, FXYD6, FYTTD1, FZD5, G3BP1, GABPA, GABPB2, GADD45A, GADD45B, GADL1, GAK, GALK2, GALNT10, GAPDH, GAPVD1, GART, GAS7, GATAD2A, GBGT1, GCA, GCC2, GCFC2, GCLC, GCSAML, GDF15,
GDF5, GDI1, GDI2, GEMIN5, GEMIN6, GEMIN7, GET4, GFI1, GGNBP2, GGT7, GHRL, GID8, GINS1, GLI4, GLIPR1L2, GLMN, GLRB, GLRX3, GLUD1, GLUL, GMEB1, GMNN, GNAI1, GNAI2, GNAI3,
GNAS, GNB1, GNB2, GNL3, GNPDA1, GNPTAB, GNS, GOLGA3, GOLGA7, GOLPH3, GOPC, GORASP2, GOSR1, GP6, GP9, GPAA1, GPANK1, GPAT3, GPN3, GPNMB, GPR108, GPR137, GPR157, GPR161, GPR19,
GPR3, GPSM3, GRAP2, GSAP, GSE1, GSK3B, GSR, GSTCD, GSTM2, GSTM4, GSTP1, GTF2A1, GTF2A2, GTF2H4, GTF2I, GTF2IRD1, GTF3C2, GTF3C6, GTPBP10, GTPBP8, GTSF1, GUK1, GXYLT2, GYPE, GZF1,
H2AC11, H2AC18, H2AC20, H2AC7, H2AX, H2BC11, H2BC12, H2BC14, H2BC15, H2BC17, H2BC18, H2BC21, H2BC4, H2BC9, H3-3A, H3C1, H4C1, H6PD, HACD1, HAL, HASPIN, HCCS, HDAC4, HDAC6, HDAC7,
HDDC2, HDGF, HDGFL2, HEBP1, HELZ2, HERC3, HERPUD1, HERPUD2, HEXIM1, HEXIM2, HGD, HGH1, HGS, HHEX, HHIPL2, HID1, HIF1AN, HIKESHI, HINFP, HIPK3, HIVEP1, HK2, HLCS, HM13, HMBOX1,
HMBS, HMG20A, HMGA1, HMGB1, HMGCL, HMGXB4, HMMR, HNRNPA0, HNRNPD, HNRNPDL, HNRNPF, HNRNPH1, HNRNPH3, HNRNPL, HNRNPR, HNRNPU, HNRNPUL1, HNRNPUL2, HNRNPUL2-BSCL2, HOMER2, HOMER3, HOXA10, HOXA7, HP1BP3, HPCAL1,
HPN, HPS4, HSF1, HSF2BP, HSPA4, HSPA6, HSPA8, HSPD1, HSPE1, HSPE1-MOB4, HTD2, HTR1A, HTT, HUS1, HYCC2, HYLS1, HYOU1, HYPK, IARS2, IBA57, ICAM1, ICAM3, ICAM4, ID2, ID3,
IDUA, IFI16, IFIH1, IFT46, IFT52, IGHV1-24, IGKV2D-30, IGLL1, IGLV1-51, IGSF9, IL10RB, IL18R1, IL1RAP, IL33R, IL4I1, IL6R, IL7R, IL9R, ILF3, IMMT, IMPDH2, ING1, ING4, INO80C, INPPL1,
INTS1, INTS12, INTS15, INTS2, INTS4, INTS6, IPCEF1, IPO9, IQCF3, IQGAP2, IRAG2, IRAK3, IRAK4, IREB2, IRF2, IRF2BPL, IRS2, ISG20, ISLR2, ISY1, ITGA2B, ITGA4, ITGAE, ITGB1, ITGB1BP1,
ITGB2, ITGB3BP, ITPR2, ITPRIP, ITPRIPL2, IZUMO4, JADE1, JAG1, JDP2, JMJD1C, JMJD6, JPT1, JUP, KANSL1, KANSL2, KANSL3, KAT14, KAT6A, KAT6B, KAT8, KATNBL1, KAZALD1, KBTBD3, KCMF1, KCNAB2,
KCTD15, KCTD2, KCTD21, KCTD5, KCTD6, KCTD9, KDM2A, KDM3A, KDM4A, KDM4B, KDM5C, KDSR, KHDC4, KHK, KHNYN, KIAA1586, KIAA1958, KIF20B, KIF22, KIF4B, KIFC2, KIRREL3, KLF10, KLF13, KLHDC2,
KLHL23, KLHL42, KLHL9, KLLN, KLRK1, KMT2A, KMT2C, KMT2E, KMT5B, KNL1, KNTC1, KPNA1, KPNB1, KRR1, KRT77, KRT8, KTN1, KXD1, KYAT1, L2HGDH, LAGE3, LAIR1, LAMA5, LAMB2, LAMP1,
LAMTOR1, LAMTOR2, LAMTOR3, LANCL2, LARP1, LARP1B, LARP4, LARP4B, LAT, LATS2, LAX1, LCOR, LDLRAD4, LEMD2, LEMD3, LEPR, LEPROT, LETM2, LETMD1, LGALS12, LHPP, LIG3, LIMD2, LIN54, LINS1,
LIPT1, LIPT2, LLGL2, LMBR1, LMCD1, LMF1, LMF2, LMNB1, LOXL3, LPAR5, LPCAT1, LPIN2, LRBA, LRCH3, LRFN4, LRIF1, LRP12, LRP5, LRP6, LRRC14, LRRC28, LRRC37A3, LRRC41, LRRC45, LRRC71,
LRRC8A, LRRC8B, LRRC8C, LRRFIP2, LSG1, LSM14A, LSM5, LSM7, LSM8, LST1, LTA4H, LTB4R, LTN1, LUC7L2, LUZP1, LYL1, LYPLA1, LYRM1, LYSMD1, LYST, LZTR1, LZTS2, M1AP, MAD2L1BP, MADCAM1,
MAF1, MAFG, MAGOH, MAGOHB, MAK16, MAN1A2, MAN2A2, MAN2C1, MAP1LC3B2, MAP4, MAP4K4, MAP4K5, MAP7D1, MAPK14, MAPK1IP1L, MAPK3, MAPK6, MAPK8, MAPK8IP2, MAPKAPK5, MAPRE2, MARCHF2, MARCHF6, MARF1, MARK4,
MASP2, MAST4, MASTL, MAT2A, MAT2B, MAZ, MB, MBD2, MBD3, MBD6, MBNL1, MBOAT1, MBOAT4, MBOAT7, MCL1, MCM4, MCM7, MCMBP, MDC1, ME3, MEAF6, MED16, MED17, MED4, MEF2A,
MEF2C, MEF2D, MEGF8, MELTF, MEPCE, METAP1D, METAP2, METTL23, METTL2A, METTL4, METTL6, METTL8, MEX3C, MFAP3L, MFHAS1, MFSD11, MFSD2B, MGAT1, MGAT2, MGME1, MIA2, MICAL2, MICOS10, MICOS10-NBL1, MIDEAS,
MIEN1, MIS18BP1, MITD1, MKNK1, MKRN2, MKS1, MLLT3, MLST8, MLX, MLXIP, MMP24OS, MMS22L, MND1, MOB3A, MOCS3, MON1B, MORN2, MOV10L1, MPC1, MPC2, MPG, MPHOSPH9, MPLKIP, MPO, MPST,
MPZ, MRE11, MRGBP, MRGPRX2, MROH1, MRPL1, MRPL13, MRPL19, MRPL3, MRPL30, MRPL34, MRPL53, MRPS15, MRPS18B, MRPS23, MRPS33, MRPS34, MRPS5, MRTFA, MRTO4, MSANTD2, MSH3, MSH5, MSL2, MSTO1,
MT-ND1, MT-ND4, MT-ND6, MTBP, MTCH1, MTDH, MTF2, MTHFD2, MTHFD2L, MTHFS, MTHFSD, MTMR2, MTMR3, MTMR4, MTRFR, MTSS1, MTURN, MUS81, MX2, MXI1, MYB, MYBBP1A, MYCBP2, MYD88, MYG1,
MYH9, MYL12A, MYL12B, MYL4, MYO19, MYO1A, MYO1G, MZB1, MZT2B, N4BP2, NAA16, NAA35, NADSYN1, NANOS3, NARF, NARS1, NARS2, NAT1, NBN, NBPF12, NCAPD3, NCAPH2, NCBP2, NCBP2AS2, NCF4,
NCKAP1L, NCOA3, NCOA6, NCOA7, NCSTN, NDC1, NDC80, NDE1, NDFIP1, NDRG4, NDST2, NDUFAF3, NDUFB10, NDUFB3, NDUFB7, NDUFC1, NDUFC2, NDUFC2-KCTD14, NDUFS4, NDUFS7, NDUFV2, NECAB3, NECAP1, NEDD9, NEK11,
NEK3, NEK8, NELFA, NELFB, NELFCD, NEMF, NEMP1, NEURL2, NEURL3, NF1, NFAM1, NFATC3, NFE2, NFE2L2, NFKB2, NFKBIA, NFKBIZ, NFRKB, NFS1, NFU1, NFX1, NFYB, NGLY1, NIBAN1, NINJ2,
NIPAL2, NIPBL, NKAPD1, NKD2, NKIRAS1, NKTR, NLE1, NLRP3, NLRX1, NMB, NME4, NOC3L, NOL7, NOP53, NOP9, NOTCH2NLA, NPAS4, NPAT, NPC1, NPHP3, NPM1, NPW, NR1H2, NR1H3, NR2C1,
NR2C2, NRDC, NRF1, NRL, NSD2, NSD3, NSFL1C, NSMAF, NSUN3, NT5C, NT5C2, NUBPL, NUCB2, NUCKS1, NUDCD1, NUDCD2, NUDT1, NUDT14, NUDT3, NUDT8, NUDT9, NUFIP2, NUMA1, NUP205, NUP62,
NUP98, NUS1, NUSAP1, NXT1, OAF, OARD1, OAZ1, ODC1, ODF2, ODF2L, OGDH, OGG1, OGT, OIP5, OPA1, OPRL1, ORAI1, ORAI3, OSBPL5, OSM, OST4, OSTM1, OTOP2, OTUB1, P2RX4,
P2RX5, P2RY2, P2RY6, P3H3, PABPC1, PABPN1, PACC1, PACS1, PAFAH2, PAG1, PAGR1, PAIP1, PAK1, PALS1, PAN3, PANK2, PANX2, PAPOLA, PAQR3, PARK7, PARP2, PARVG, PATZ1, PAXIP1, PBRM1,
PCBD2, PCBP2, PCCB, PCED1A, PCED1B, PCGF3, PCLAF, PCMTD1, PCMTD2, PCNT, PCYOX1, PDAP1, PDCD2, PDE6D, PDGFC, PDHB, PDIA6, PDK1, PDP1, PDXK, PDZD8, PEAK1, PEBP4, PEDS1, PEDS1-UBE2V1,
PER2, PET117, PEX2, PEX3, PFDN4, PGAP2, PGBD2, PGK1, PGM2L1, PHB2, PHC2, PHETA1, PHF1, PHF10, PHF11, PHF20, PHF20L1, PHF21A, PHF8, PHIP, PHLPP1, PHOSPHO1, PHTF1, PI16, PI4KA,
PIF1, PIGC, PIGG, PIGK, PIGO, PIGP, PIGQ, PIGT, PIGU, PIGV, PIGW, PIH1D2, PIK3R1, PIK3R3, PIM1, PINX1, PIP4K2B, PKIG, PKM, PKN2, PKNOX1, PKP4, PLAAT5, PLAGL1, PLCB1,
PLCD3, PLCG1, PLD3, PLEK, PLEKHF2, PLEKHJ1, PLEKHM2, PLGRKT, PLIN2, PLK4, PLPBP, PLPP5, PLXDC1, PMAIP1, PMF1, PMM2, PMP22, PMPCB, PMVK, PNMT, PNN, PNRC1, PNRC2, POFUT3, POGK,
POLD3, POLD4, POLE2, POLG, POLG2, POLR1F, POLR2C, POLR2D, POLR2J3, POLR2K, POLR2L, POLR3B, POLR3D, POMP, POR, POU2F2, PPAT, PPCDC, PPFIA1, PPFIA3, PPIB, PPM1A, PPM1B, PPM1H, PPM1L,
PPM1M, PPME1, PPP1CA, PPP1CB, PPP1R10, PPP1R11, PPP1R15B, PPP1R16B, PPP1R8, PPP2CA, PPP2CB, PPP2R1A, PPP2R5B, PPP2R5C, PPP3CC, PPP4R3B, PPP6R1, PPP6R3, PRDM10, PRDM11, PRDM2, PRDX2, PRELID1, PREX1, PRH1,
PRKAA1, PRKAB1, PRKAB2, PRKAG1, PRKCH, PRKCI, PRKDC, PRMT1, PRMT2IP, PRMT5, PRNP, PRPF40A, PRPSAP1, PRR11, PRR14, PRR14L, PRR4, PRR5, PRR5L, PRR9, PRSS27, PRSS57, PRUNE2, PRXL2B, PSD3,
PSMC2, PSMC5, PSMC6, PSMD3, PSMD5, PSME3, PSMF1, PSMG1, PSMG4, PSPH, PSTK, PSTPIP1, PTBP1, PTBP3, PTEN, PTGES3, PTGFRN, PTGR3, PTH2R, PTK2, PTK6, PTMA, PTOV1, PTP4A2, PTPN11,
PTPN22, PTPN7, PTPN9, PTPRC, PTPRO, PTTG1IP, PUM1, PUM2, PUM3, PURA, PURB, PUS7L, PXK, PXMP4, PXYLP1, PYCR3, PYM1, PYROXD1, QARS1, QDPR, QKI, QSER1, RAB11A, RAB11B, RAB11FIP1,
RAB24, RAB30, RAB37, RAB3C, RAB40C, RAB4B, RAB6A, RAB7A, RABEPK, RABGGTA, RACGAP1, RAD17, RAD51C, RAD51D, RAD9A, RAD9B, RAE1, RANBP1, RANBP9, RANGAP1, RAP1B, RARA, RASGRP2, RASSF1, RASSF5,
RAVER2, RB1, RB1CC1, RBBP4, RBBP6, RBCK1, RBFA, RBIS, RBM14, RBM15, RBM28, RBM33, RBM39, RBM4, RBM45, RBM4B, RBM6, RBM7, RBPMS, RBSN, RCBTB2, RCC1L, RCC2, RCHY1, RCN1,
RCOR3, RD3, RDH10, REPIN1, REPS1, RERE, REST, REV3L, REX1BD, REXO1, RFC1, RFC2, RFESD, RFFL, RFX2, RFX3, RFX5, RFX7, RFX8, RGS14, RGS18, RGS19, RGS20, RGS6, RHBDD3,
RHBDF1, RHEB, RHEX, RHOBTB2, RHOF, RHOG, RHOH, RHOT2, RICTOR, RIF1, RILPL2, RIMOC1, RIN1, RIN3, RIOK3, RIPK1, RITA1, RMDN3, RNASEH2A, RNASEH2C, RNF103, RNF121, RNF125, RNF13, RNF130,
RNF135, RNF149, RNF170, RNF187, RNF19A, RNF2, RNF227, RNF26, RNF38, RNF44, RNF6, RNH1, RO60, ROBO3, ROMO1, RP9, RPAP2, RPF1, RPL10A, RPL11, RPL15, RPL17, RPL17-C18orf32, RPL18A, RPL24,
RPL27, RPL3, RPL35A, RPL36, RPL36A, RPL36A-HNRNPH2, RPL36AL, RPL37, RPL4, RPL6, RPL7, RPL7L1, RPLP0, RPN2, RPP14, RPP21, RPP25L, RPRD1A, RPS14, RPS15, RPS18, RPS20, RPS24, RPS25, RPS26,
RPS27, RPS29, RPS3, RPS6, RPS6KA1, RPS6KB2, RPS8, RRBP1, RRM2, RRM2B, RRP15, RRP1B, RRP7A, RRS1, RSAD1, RSAD2, RSRC2, RTP3, RTTN, RUBCN, RUNX1, RUSF1, RYBP, S100A6, S100Z,
SAAL1, SACK1D, SACM1L, SAMD13, SAMHD1, SAMSN1, SANBR, SARAF, SART3, SAXO5, SBNO1, SCAF8, SCAMP1, SCARB2, SCARF2, SCD, SCFD1, SCFD2, SCMH1, SCN1B, SCNM1, SCO2, SCRIB, SCYL1, SDCCAG8,
SDE2, SDF4, SEC14L1, SEC14L2, SEC22B, SEC22C, SEC23B, SEC24B, SEC24C, SEC31A, SEC61A2, SEH1L, SELENOW, SEMA4G, SEPSECS, SEPTIN11, SEPTIN7, SERBP1, SERINC3, SERINC4, SERP1, SERPINB1, SERPINB9, SERTAD2, SESN1,
SESN3, SETD1A, SETD1B, SETD5, SF3A2, SF3A3, SF3B2, SF3B3, SFPQ, SFSWAP, SFT2D2, SFTA2, SGK3, SGTA, SH2D2A, SH2D6, SH3BP5L, SH3GL1, SH3GLB1, SH3GLB2, SHARPIN, SHCBP1, SHISA5, SHLD1, SHLD2,
SIAE, SIGIRR, SIGLEC10, SIGLEC6, SIGLECL1, SIK3, SIKE1, SIN3B, SIPA1L1, SIRPB1, SIRT1, SIRT6, SIVA1, SKA2, SKIDA1, SLA, SLBP, SLC12A6, SLC16A1, SLC17A5, SLC17A9, SLC1A4, SLC1A5, SLC20A2, SLC22A16,
SLC22A23, SLC22A5, SLC25A12, SLC25A37, SLC25A40, SLC25A44, SLC26A2, SLC27A2, SLC27A5, SLC29A1, SLC29A2, SLC2A12, SLC2A13, SLC2A5, SLC2A9, SLC30A6, SLC33A2, SLC35B2, SLC35E2A, SLC35F2, SLC35F5, SLC38A10, SLC39A10, SLC39A13, SLC39A3,
SLC39A4, SLC39A9, SLC45A4, SLC48A1, SLC4A1AP, SLC50A1, SLC61A1, SLC9A1, SLC9D1, SLIRP-OT1, SLTM, SLX9, SMAD1, SMAD2, SMAD3, SMARCB1, SMARCD1, SMARCD2, SMARCE1, SMC3, SMG7, SMIM12, SMIM19, SMIM35, SMPD4,
SMURF2, SNAI1, SNAP29, SNF8, SNRNP40, SNRPB, SNRPD1, SNRPE, SNRPF, SNX1, SNX12, SNX14, SNX25, SNX5, SON, SORL1, SOS1, SOX12, SOX6, SOX7, SP1, SP3, SPA17, SPAG1, SPAG8,
SPAG9, SPART, SPATC1, SPG11, SPHK1, SPI1, SPIDR, SPINK4, SPNS3, SPRED2, SPRY1, SPRYD7, SRBD1, SRCAP, SRCIN1, SREK1, SRRM2, SRRT, SRSF1, SRSF2, SRSF3, SRSF5, SRSF7, SRXN1, SSB,
SSBP2, SSBP4, SSH1, SSH2, SSR3, ST20, ST3GAL3, ST3GAL4, ST3GAL5, ST7L, ST8SIA1, STARD10, STAT3, STAU2, STEEP1, STK17B, STK24, STK4, STMP1, STRADA, STRAP, STRIP1, STRN4, STT3A, STT3B,
STX18, SUCO, SUGCT, SUGT1, SULT2B1, SUMF1, SUMO2, SUMO3, SUPT3H, SUPT7L, SURF6, SUSD6, SYAP1, SYCP2, SYN1, SYN3, SYNGR1, SYNRG, SYS1, SYS1-DBNDD2, SYT7, SYTL2, TACC1, TAF12, TAF1B,
TAF1D, TAF2, TAF4, TAF8, TAF9, TAFA2, TAGLN2, TAMM41, TANK, TAOK2, TARS3, TAS2R14, TASOR2, TATDN2, TAX1BP3, TBC1D1, TBC1D10A, TBC1D14, TBC1D17, TBC1D24, TBC1D5, TBCC, TBCD, TBCEL, TBKBP1,
TBL1X, TBL2, TBL3, TBPL1, TBR1, TBX10, TBX6, TCAIM, TCEA2, TCF25, TCF3, TCF4, TCF7L2, TCFL5, TCOF1, TCP11L2, TCTN3, TDG, TDRD3, TEC, TEFM, TENT2, TESMIN, TEX10, TEX14,
TEX22, TEX9, TFB1M, TFEB, TFRC, TGDS, TGFBRAP1, TGIF2, TGIF2-RAB5IF, TGS1, THAP1, THAP3, THAP6, THAP8, THAP9, THG1L, THTPA, THUMPD1, TIA1, TIAL1, TIGAR, TIGD2, TIGD5, TIMM17A, TIMM21,
TIMMDC1, TIPARP, TIPE1, TIRAP, TK2, TLCD1, TLE5, TLK2, TLL2, TLNRD1, TM2D1, TM2D3, TM7SF3, TM9SF4, TMBIM1, TMBIM4, TMCC2, TMCO1, TMED5, TMEM106B, TMEM116, TMEM117, TMEM123, TMEM126A, TMEM126B,
TMEM128, TMEM134, TMEM167B, TMEM175, TMEM186, TMEM219, TMEM222, TMEM260, TMEM35B, TMEM39B, TMEM62, TMEM64, TMEM68, TMSB4Y, TMUB2, TNFAIP3, TNFRSF10D, TNFSF14, TNIP1, TNPO3, TNRC18, TNRC6A, TNRC6B, TNRC6C, TOB1,
TOLLIP, TOMM20, TOMM22, TOMM40L, TOP1, TOP1MT, TOP6BL, TOR1AIP1, TP53BP2, TP53I11, TPD52L2, TPI1, TPM1, TPRKB, TRAK1, TRAM2, TRAPPC12, TRAPPC2, TRAPPC2B, TRAPPC3, TRAPPC4, TRAPPC8, TRAV20, TRBV27, TRDMT1,
TRIB1, TRIB3, TRIM24, TRIM41, TRIM52, TRIM65, TRIP10, TRIP11, TRIP4, TRIR, TRMT2A, TRPC4AP, TRUB1, TSC22D2, TSFM, TSGA10, TSLIG1, TSN, TSNARE1, TSNAX, TSNAX-DISC1, TSPAN4, TSR2, TST, TSTD3P,
TTC38, TTC7A, TTC9C, TTF1, TTF2, TTI2, TTL, TTPAL, TTYH3, TUBGCP2, TUBGCP3, TWF1, TXLNA, TXN2, TXNDC12, TXNL1, TXNL4A, TXNRD1, TXNRD2, U2AF2, UBA5, UBA7, UBASH3B, UBC, UBE2B,
UBE2C, UBE2D2, UBE2D3, UBE2H, UBE2L5, UBE2N, UBE2R2, UBE2V1, UBE2Z, UBE4B, UBIAD1, UBOX5, UBQLN4, UBR3, UBTF, UBXN2A, UBXN4, UBXN7, UCHL5, UCKL1, UIMC1, ULBP1, ULK3, ULK4, UNC93B1,
UPF1, UPF3A, UPK3BL1, UQCC1, UQCC2, UQCC6, UQCRH, URM1, USB1, USF1, USH1G, USP1, USP12, USP13, USP15, USP16, USP20, USP28, USP32, USP34, USP35, USP36, USP4, USP47, USP48,
USP50, USP54, USP6NL, USP9X, UTP11, UTRN, VAC14, VAMP1, VANGL1, VARS1, VARS2, VASP, VAV3, VCL, VCP, VDAC2, VDAC3, VEGFA, VEZF1, VIM, VIPR1, VIRMA, VKORC1L1, VPS11, VPS16,
VPS25, VPS26A, VPS26B, VPS26C, VPS29, VPS36, VPS37D, VPS52, VPS54, VRK2, VTA1, WARS2, WASF2, WASF3, WASHC3, WASL, WBP1, WBP4, WDCP, WDFY4, WDR1, WDR11, WDR36, WDR37, WDR43,
WDR45B, WDR47, WDR62, WDR70, WDR77, WNT10A, WNT2B, WRNIP1, WT1, XRCC5, XXYLT1, YBX1, YBX3, YIF1B, YJU2B, YLPM1, YME1L1, YPEL1, YTHDC1, YTHDF3, YWHAB, YWHAQ, YWHAZ, YY1, ZBED4,
ZBTB10, ZBTB16, ZBTB21, ZBTB35, ZBTB44, ZBTB7A, ZBTB7C, ZC3HAV1, ZCCHC17, ZCCHC2, ZCCHC7, ZCWPW1, ZDHHC24, ZEB1, ZEB2, ZER1, ZFAND2A, ZFAND3, ZFHX2, ZFP36L2, ZFP69B, ZFTRAF1, ZFX, ZGPAT, ZHX3,
ZKSCAN1, ZKSCAN2, ZMAT3, ZMYM2, ZMYM4, ZMYM6, ZMYND8, ZNF107, ZNF117, ZNF121, ZNF143, ZNF200, ZNF213, ZNF217, ZNF236, ZNF24, ZNF274, ZNF276, ZNF277, ZNF282, ZNF3, ZNF324, ZNF333, ZNF334, ZNF335,
ZNF34, ZNF362, ZNF384, ZNF385A, ZNF395, ZNF397, ZNF407, ZNF41, ZNF414, ZNF425, ZNF428, ZNF507, ZNF511, ZNF511-PRAP1, ZNF516, ZNF518A, ZNF521, ZNF524, ZNF526, ZNF527, ZNF564, ZNF57, ZNF574, ZNF593, ZNF598,
ZNF609, ZNF629, ZNF639, ZNF646, ZNF652, ZNF668, ZNF672, ZNF687, ZNF692, ZNF7, ZNF704, ZNF705EP, ZNF706, ZNF709, ZNF710, ZNF721, ZNF736, ZNF740, ZNF746, ZNF747, ZNF76, ZNF773, ZNF775, ZNF839, ZNF846,
ZNF91, ZNFX1, ZNHIT6, ZNRF2, ZPR1, ZSCAN26, ZSCAN30, ZSCAN31, ZSWIM1, ZSWIM6, ZW10, ZWILCH, ZYG11B, ZYX

Transcription factor: MYH11 (myosin heavy chain 11)
